Organism: Homo sapiens
Source: Harmonizome dataset DISEASES Text-mining Gene-Disease Association Evidence Scores 2025
Set type: disease
Association: gene-disease associations from automated text-mining of biomedical literature
Measurement: association by text-mining

Genes (1142):
IFIH1, CKM, CKMT2, CKMT1B, CKB, MORC3, TRIM33, EXOSC10, TRIM21, PIK3C2A, SNRNP70, CRP, NT5C1A, HMGCR, HARS1, CD4, CD8A, SAE1, TNF, HARS2, MB, IL6, TRIM24, RO60, IFNG,
CHD3, TARS3, IFNA1, TARS2, IL1B, TARS1, GPT, CHD4, PRTN3, DYSF, EXOSC9, CTLA4, AARS1, HLA-DRB1, IL17A, SSB, CENPB, AARS2, MX1, IL1A, IL10, MUC1, CD274, MYH14, CD68,
PDCD1, CXCL10, IFNB1, IARS2, TNFSF13B, IL2, TGFB1, ALB, MUSK, HLA-DQA1, IL4, CAPN3, MSTN, TTN, IL18, DMD, IARS1, VCP, TARDBP, CCL2, MPO, CXCL8, TLR7, CD19, FBL,
ACE, GPT2, GNE, TNFRSF25, IFNA2, CD28, FOXP3, ACE2, SRP54, CXCL9, ISG15, PRF1, C3, TLR9, IL13, NCAM1, MYOT, CXCR3, CSF2, JAK1, MYOD1, RYR1, CD80, STAT1, TNMD,
ICAM1, UBTF, INS, IL15, IFNAR1, IFNA17, KCNA4, NPPB, HLA-B, TLR4, PTPRC, TNNI3, PLEKHM3, MYOG, SFTPD, IFNA4, PSMB8, TLR3, IFI44L, IFNA5, IFNA10, GZMB, CCL8, CD86, IFNA7,
IFNA6, IFNA21, IFNA8, IFNA16, IFNA14, CXCR5, NARS1, IFNA13, USP6, NARS2, CCL3, IL5, HLA-DQB1, ICOS, CD163, TYK2, LSM2, IRF7, PTPN22, NFKB1, IL22, MMP3, STAT4, NLRC4, CD40LG,
POMC, TPO, VWF, FCGR3A, CCL5, YARS1, IRF5, FBXO32, APP, RSAD2, FCGR3B, IFNK, CSF3, VCAM1, PAX7, CD40, F3, F2, APOH, FST, IL7, STAT3, ANO5, CCL4, IFI44,
SQSTM1, IFI27, C4A, PXDN, PXDNL, CD27, NLRP3, FN1, MEFV, HLA-A, IGF1, PSIP1, IRF3, PSMB9, FKRP, SUMO1, TNFSF11, CXCL13, GAPDH, TLR2, SLCO1B1, ATP4A, TNNT2, IFIT1, ATP12A,
CLEC4C, CCR7, IL1RN, MTOR, SGCA, PNMA2, YARS2, PTH, TAC1, DNAH8, PCNA, ITGAM, TNFRSF10A, IFIT3, CENPA, ACVR2B, JAK2, CD34, WDFY4, IL31, AKT1, SIGLEC1, TG, CXCL11, MYOM2,
CYP3A4, PDCD1LG2, HLA-DQA2, CASP1, MMP9, JAK3, BLK, RUVBL1, CD52, STING1, IL3RA, CD38, PLCL1, TNFRSF1A, CCR6, ITGAX, CD5, DPYSL5, AGBL2, CCRL2, B3GAT1, TRIM63, MYD88, AMPH, IL2RA,
TRAT1, SPP1, BCL2, FLNC, TBX21, CCL11, FGF2, MYH2, CAMP, PECAM1, MOG, MYH6, LGALS9B, CCL19, LGALS9, LGALS9C, B2M, MAVS, SAMHD1, NOD2, DCN, SDC1, UTRN, AIRE, CGAS,
TLR8, TP53, CD1C, FGF7, COL1A1, CR2, MYH1, AMPD1, LAMA2, COL17A1, TMEM11, CAV3, HMGB1, IL33, FGF18, FGF3, FASLG, STAT2, ADA2, CCN2, BIN1, ACTA1, CCL7, OAS1, FGF4,
POLR3A, LY6E, FGF16, IFNE, FGF6, FGF22, FGF5, FGF17, FGF20, FGF8, LOC102723996, CCR5, CNBP, FGF10, ACTB, MUC5B, SRP72, FGF9, MYF5, CD276, PTGS2, IL6R, TRAF6, HLA-C, IFNAR2,
SOD1, IFI6, IFNL1, RNASEH2B, APOE, BTNL2, HSPD1, LGI1, EIF2AK2, PIK3CD, IL9, TBK1, HLA-DPB1, HSPA4, PCSK9, FCGRT, CCL21, CASP3, CD1D, LMNA, OAS3, CEACAM5, CXCR4, TNFRSF1B, BCL6,
PSMA3, MRC1, ACAN, PIK3CG, IRF9, PIK3CA, RNASEH2C, JUN, OCA2, MMP1, C9orf72, PIK3CB, DAG1, CHI3L1, MYF6, ACVR2A, RPP25, TIMP1, ACVR1, CNTNAP2, HAVCR2, SNRPC, SGCG, GAD2, HNRNPA1,
CD1B, RNASEH2A, BGLAP, CXCL12, CD1E, EMD, HP, SELL, HSPA5, TNFRSF13C, AGRN, RAG1, CD1A, PSMB10, FAM167A, IL3, SELE, ELN, PSMB4, CD69, IL17F, IRF1, PPIG, CX3CL1, ANKRD2,
TCAP, NUP210, TNFAIP3, SNCA, TIA1, DNASE1L3, USP18, SGCD, MAPT, CCR2, HBZ, MKX, CCL18, FUS, BGN, TNFSF12, EGFR, MMP13, CD2, ACHE, C4B, ELANE, RYR2, TNFRSF8, CD44,
SH2D3A, DNAJB6, PF4, DST, PADI4, REN, MBL2, CXCL1, EGF, EDN1, CCL20, COMP, MME, LAG3, HSP90AB1, DHX58, ERVW-1, LDB3, ADAMTS13, TOR1A, ICOSLG, RNPC3, PPARG, IFI16, IRF8,
RAG2, LTF, AGT, TRIM28, SMAD2, CENPS, APOB, S100A9, IL7R, TNFRSF11B, SOX1, HSP90AA1, ETFDH, SGCB, DSG1, SLC40A1, CCAR1, PYGM, SMN1, THBD, LCE2D, SNRPA, SCX, NGF, MBP,
IL1R1, MGA, ACP5, MYH3, BTN1A1, DUX4, CD74, CYP2C9, ENO2, CD55, OASL, SRP19, DNAL1, TOP1, ADAR, FAS, SP100, NFKBIA, FYCO1, KNG1, YIPF1, ADCY4, KARS1, TREX1, HIF1A,
CD79A, TGM2, FCGR2B, HNRNPA2B1, BMP2, IDO1, WARS1, CSF1, LRP4, EXOSC2, LEP, KIT, STAT6, OAS2, BAG3, NEB, ENTPD2, MMP2, MYC, LAMP1, EXOSC7, TMPRSS2, PABPN1, MATR3, CALR,
ITGB2, FCGR1A, DSG3, SERPINA1, CTNNB1, ITGAL, PPARGC1A, CTSS, COL1A2, BRAF, IL21R, FCGR2A, GDF15, SAA1, ACTN3, RAPSN, MAG, COL3A1, TNNT3, AIM2, HSP90B1, PRKDC, PUF60, ERBB2, PSMG2,
COIL, CCR3, LTA, TIGIT, GBP1, POMP, HSPB8, MYH8, STAT5B, ENO1, ERV3-1, CD7, IL23R, BTK, ALK, IRF4, FOS, CX3CR1, BTNL9, AVP, ADA, TTR, LDLR, TOP1MT, BECN1,
APOA1, CD244, CD59, ERVFRD-1, KLRG1, CD83, SEPSECS, SYK, ENG, SMAD3, THY1, IL17RA, DHFR2, SMN2, DLAT, UBA1, EXOSC5, HNRNPDL, PLG, MX2, IFIT2, SPARC, XBP1, CCL17, LAMP2,
PSTPIP1, MIF, BANK1, NBR1, TNFRSF4, XRCC5, IRAK1, PDGFRA, MMP7, RPP38, MYH7, IFNGR1, EXOSC3, EPO, CANX, NOS3, GZMA, SRC, SFTPC, CASP8, S100A12, BICD2, NEFL, SOCS1, CYCS,
PDGFRB, PRSS57, CTSG, SAA2, BTN2A1, NELFCD, TLR1, AGER, POSTN, ADIPOQ, BTN3A1, TNFRSF13B, DHFR, SERPING1, SH2D1A, BTLA, UBQLN2, UBE2L3, FSTL3, TGFB2, SPTAN1, TPMT, HLA-DRA, ANKRD55, GSN,
MGAM, XRCC6, FMOD, IFNGR2, SNRPD1, GFAP, PIK3C3, BTNL8, GDF11, IL31RA, TRPV1, GATA3, BCR, C1R, TPM2, DPP4, BTNL3, POLR1D, TFRC, EDNRA, CD180, SI, FUT4, NT5E, THBS1,
STAT5A, BMP4, IL4R, ZIC4, IFNL2, IL2RG, ESR1, LAMP3, OPTN, BCHE, BTN2A2, PPARA, MYPN, FLG2, RUNX2, LGALS3, KLRK1, H3-3B, PADI2, SRP68, SERPINE1, MAPK3, ANGPTL2, RNF5, SELP,
FOXO3, MMP8, PRDM1, FURIN, CD22, GSDMD, SERPINA3, LOC102723407, ATF6, CD209, GDF5, H3C12, GDF7, HLA-DPA1, MGP, SH2D3C, FLG, CALM3, HNRNPC, TGFB3, IL16, H3C13, NLRP1, ATG5, IFI35,
GRN, IL11, PRNP, RETN, H3-4, CRYAB, SNRPN, COL18A1, BTN3A3, UNC13D, RUVBL2, CIITA, PRG4, H3-5, TNFRSF12A, C1S, RNASE3, BAX, CTSB, BTN3A2, SMARCA2, CTSD, CHMP2B, CHRNA1, CCL22,
ARG1, KRT19, LCK, SYT7, EPSTI1, SNRPD3, SOST, KCNA3, SCARB2, IRAK4, CD99, PDE4A, CALML5, LAPTM4A, HSPA8, GNLY, RETNLB, MYBPC2, TLR5, SLAMF1, LPIN1, TNFSF4, TSHR, H2BC21, MYL1,
VTN, ADAM17, SIRT1, COL6A1, PLCG2, AFP, SCIN, PRL, TNFRSF18, TIMP2, TNFRSF10B, VCL, MAF, FGF13, C5, FOXO1, PDIA4, KLRB1, CYBB, ANXA2, REL, HERC5, MVK, ANGPT2, ALPL,
OSM, CACNA1S, TSLP, TNFRSF11A, MDM2, DNASE1, HGF, HLA-G, IL19, CALML3, KBTBD13, CENPC, IKBKG, SPAG16, SARS1, NOS1, WDR11, CALML6, CALML4, ATP2A1, BDNF, ISG20, NR3C1, SMARCA4, TRIM54,
FKTN, DNTT, IDO2, CTSK, RHOA, FBN1, ZAP70, KDR, DPP6, SLC5A3, TNFSF10, TRIM22, HTT, TNNT1, PLSCR1, SLC2A4, IFIT5, RELB, HCLS1, HPRT1, CD24, CP, NRP1, IFITM1, HDAC9,
SARS2, CADM1, CTTN, SRP14, CD70, KLHL40, TPM4, LEMD3, GABARAPL1, SCARB1, FSTL1, THPO, FLNA, ITK, HSPB1, ANXA5, GBP2, CYP2C8, TNFRSF9, PTEN, LPL, C1QB, UNC45B, ANXA11, PAX3,
LRBA, LCE1B, CFP, PLA2R1, COLQ, CD46, EXOSC8, MARS2, CCL13, EPRS1, DNER, LPIN2, DKK1, INSL6, IGLON5, LCN2, INSR, IL18BP, CLCN1, ERN1, TRNT1, EGR1, CAV1, KLRC1, MYMK,
ACTN2, TRIM72, MARS1, FLNB, CPT2, AREG, ANK1, CCL26, IL10RA, BMP7, ACR, XDH, BST2, ITGA4, SLURP1, MYH4, IL36RN, FGF23, ADAM12, RIPK1, KLRD1, RNASE2, MMP12, RCVRN, ACKR2,
AIF1, EXOSC4, HSPB3, TERT, TNIP1, SHC2, ABL1, ULK1, PARP9, EIF2AK3, BPIFA2, NUCB1, SPI1, CYP2D6, IL36R, MYOZ1, BACE1, IL26, H2AC18, CD247, CA3, TRIM32, SLCO6A1, SMAD4, CCL23,
CDKN2A, ADAMTS4, SELPLG, PTHLH, SPN, UCHL1, CXCL2, AICDA, HPX, MAP1LC3B, C1QA, IL21, HLA-E, ADCY6, IL15RA, ACVR1B, CXCL16, TNXB, GPX3, PRR4, CD36, TGFBR1, DPP10, H2AC20, SERPINC1,
PSEN1, CHUK, TRAF3, ELAVL4, CAPN1, CHIT1, DNASE2, CARD14, ICAM3, KLK3, CD99L2, IL2RB, VDAC1, POMT1, RORC, GZMK, H1-0, ITGB1, FHL1, EEF1A1, SST, RTEL1, TNNI2, GDF6, FGF21,
STUB1, HSPB2, DNAJB1, POLG, RBBP4, CCR1, MADCAM1, NAMPT, PDE5A, CD81, SERPINH1, CDR2L, CD226, MAP2K1, IL6ST, ALDOA, PVR, IL12RB1, NOS2, PMS1, ANKRD23, IKBKB, TRIM38, KRAS, GAA,
SOCS3, CAMK1G, A2M, GSK3B, PF4V1, IFITM3, S100B, HDGFL2, CCL27, PFN1, OXCT1, FCER1A, KLHL11, DDX60, TNNI1, AOC3, DGCR6, NUMA1, KRT5, AGTR1, GPX5, GPX8, XIAP, FNDC5, COL5A1,
MICB, SOX9, IFNL3, VSIR, NEFH, CDH5, CALD1, TPM3, GPX6, CENPV, CD207, IBSP, KITLG, ANGPT1, CST3, TRPA1, SMCHD1, CYP19A1, NLRP12, XAF1, GPX7, PLEC, ERMAP, PARN, IL18R1,
BNIP3, PYCARD, NEMP2, GPX2, C5AR1, BCL2L1, F8, ATXN2, CREB1, STXBP2, HMOX1, DOK7, ENTPD1, TFAM, MLKL, WARS2, PTX3, SENP8, COL6A3, CFB, DNM2, MAP1B, GALNT3, CTRL, MYH9,
G3BP1, CSF1R, RYR3, METTL21C, CD84, KRT7, AGO2, RNASEL, CDR2, SNRPB, SRP9, ITGAE, DMPK, SLC2A1, PTGS1, GABARAPL2, SELENON, IL23A, CD47, RELA, BPI, AGBL3, ANPEP, LOC112694756, CD58,
IKZF1, CS, PRKN, TPM1, ANXA1, ADCY8, CXCR1, CASP9, DMP1, DGCR6L, DNMT1, GIT2, AIMP2, OTULIN, SLC25A4, VCAN, LTB

Gene set: Myositis
An inflammatory process affecting the skeletal muscles. Causes include infections, injuries, and autoimmune disorders.. Inflammation of a muscle or muscle tissue. (Experimental Factor Ontology, EFO_0000783)
